Organism: Danio rerio
Source: Alliance of Genome Resources disease annotations
Evidence codes: IEA electronic annotation

Associated genes (38):
- acanb (aggrecan b): implicated via orthology, IEA based on Acan (Rno)
- aspn (asporin (LRR class 1)): marker via orthology, IEA based on ASPN (Hsa) | implicated via orthology, IEA based on ASPN (Hsa)
- atg7 (ATG7 autophagy related 7 homolog (S. cerevisiae)): implicated via orthology, IEA based on Atg7 (Rno)
- bdnf (brain derived neurotrophic factor): marker via orthology, IEA based on BDNF (Hsa)
- becn1 (beclin 1, autophagy related): marker via orthology, IEA based on Becn1 (Rno)
- ccr11.1 (chemokine (C-C motif) receptor 11.1): marker via orthology, IEA based on Ccr2 (Rno)
- cilp (cartilage intermediate layer protein, nucleotide pyrophosphohydrolase): implicated via orthology, IEA based on CILP (Hsa)
- col10a1a (collagen, type X, alpha 1a): marker via orthology, IEA based on Col10a1 (Rno)
- col11a1a (collagen, type XI, alpha 1a): implicated via orthology, IEA based on COL11A1 (Hsa)
- col11a1b (collagen, type XI, alpha 1b): implicated via orthology, IEA based on COL11A1 (Hsa)
- col1a1a (collagen, type I, alpha 1a): implicated via orthology, IEA based on COL1A1 (Hsa)
- col1a1b (collagen, type I, alpha 1b): implicated via orthology, IEA based on COL1A1 (Hsa)
- col2a1a (collagen, type II, alpha 1a): marker via orthology, IEA based on Col2a1 (Rno)
- col2a1b (collagen, type II, alpha 1b): marker via orthology, IEA based on Col2a1 (Rno)
- col9a3 (collagen, type IX, alpha 3): implicated via orthology, IEA based on COL9A3 (Hsa)
- crk (CRK proto-oncogene, adaptor protein): marker via orthology, IEA based on Crk (Rno)
- elavl1a (ELAV like RNA binding protein 1a): marker via orthology, IEA based on ELAVL1 (Hsa), Elavl1 (Rno)
- elavl1b (ELAV like RNA binding protein 1b): marker via orthology, IEA based on ELAVL1 (Hsa)
- fosaa (Fos proto-oncogene, AP-1 transcription factor subunit a): marker via orthology, IEA based on Fos (Rno)
- fosab (Fos proto-oncogene, AP-1 transcription factor subunit b): marker via orthology, IEA based on Fos (Rno)
- gdnfa (glial cell derived neurotrophic factor a): marker via orthology, IEA based on GDNF (Hsa)
- gdnfb (glial cell derived neurotrophic factor b): marker via orthology, IEA based on GDNF (Hsa)
- gsk3ba (glycogen synthase kinase 3 beta, genome duplicate a): marker via orthology, IEA based on GSK3B (Hsa)
- gsk3bb (glycogen synthase kinase 3 beta, genome duplicate b): marker via orthology, IEA based on GSK3B (Hsa)
- hif1aa (hypoxia inducible factor 1 subunit alpha a): marker via orthology, IEA based on Hif1a (Rno)
- hif1ab (hypoxia inducible factor 1 subunit alpha b): marker via orthology, IEA based on Hif1a (Rno)
- map1lc3a (microtubule-associated protein 1 light chain 3 alpha): marker via orthology, IEA based on Map1lc3a (Rno)
- mmp13b (matrix metallopeptidase 13b): marker via orthology, IEA based on Mmp13 (Rno)
- mmp30 (matrix metallopeptidase 30): marker via orthology, IEA based on Mmp3 (Rno)
- ngfa (nerve growth factor a (beta polypeptide)): implicated via orthology, IEA based on Ngf (Rno)
- ngfb (nerve growth factor b (beta polypeptide)): implicated via orthology, IEA based on Ngf (Rno)
- ngfrb (nerve growth factor receptor b): implicated via orthology, IEA based on Ngfr (Rno)
- pappaa (pregnancy-associated plasma protein A, pappalysin 1a): marker via orthology, IEA based on PAPPA (Hsa)
- pappab (pregnancy-associated plasma protein A, pappalysin 1b): marker via orthology, IEA based on PAPPA (Hsa)
- postna (periostin, osteoblast specific factor a): marker via orthology, IEA based on POSTN (Hsa), Postn (Rno)
- postnb (periostin, osteoblast specific factor b): marker via orthology, IEA based on POSTN (Hsa)
- thbs2a (thrombospondin 2a): implicated via orthology, IEA based on THBS2 (Hsa)
- thbs2b (thrombospondin 2b): implicated via orthology, IEA based on THBS2 (Hsa)

Disease: degenerative disc disease
A bone deterioration disease that has material basis in gradual dehydration and tears located in intervertebral disc.
Identifier: DOID:90
Synonyms: degenerative intervertebral disc; degenerative intervertebral disk; Disc Degeneration; Disc Degradation; Disk Degeneration; Disk Degradation
Parent terms: is a bone deterioration disease
